Transcription factor: ZBTB25 (zinc finger and BTB domain containing 25)
Species: Homo sapiens
Database: ChEA3, Enrichr query co-occurrence library
Content: the 300 genes that most often appear with the factor in gene lists submitted for enrichment analysis

Co-occurring genes (298):
BHLHE40, HOOK2, NCOA3, PDPK1, DDIT4, FOS, EGR1, JUN, AURKB, LRIG1, MYC, TXNIP, ZBTB1, DUSP12, ZFP36L1, EFNA2, NFIL3, HOOK1, PFKFB3, TRAF3, TOB1, CELSR1, TSC22D3, FEM1C, CTDSP2,
TNFAIP3, CXCR4, JUNB, ARID5B, VEGFA, BTG1, PGAP3, KLF6, IRS2, SMIM29, POLR1G, NR4A2, RORA, ARRDC3, COLEC11, HECA, ID1, BCL6, PTP4A3, ATF3, PHLDA1, FANCA, NR4A1, BTG2, VSIG2,
ID3, PKN1, KLF10, NFKBIA, ID2, PXDN, DUSP6, ZFP36, RGS2, CEBPB, ETS1, GNPDA1, MXI1, SYNE2, CITED2, PRKCSH, SMAD7, HHAT, POLR1B, SGK1, GDF15, KDM6B, SLC20A1, CDKN1A, KLF7,
GADD45A, PITRM1, KLHL24, DDR2, DDIT3, IER3, MRTFA, KLF4, ADM, DMTF1, IGF1R, WSB1, INSIG1, TRIB1, MAFF, ABCB1, ITM2C, HIVEP2, FKBP5, PLPPR3, ZFP36L2, PGF, TSC22D1, SLC38A2, KLF3,
SLC7A5, SOCS3, SMAD3, ST3GAL1, TENT5C, CSRNP1, STK17B, FOSL2, GC, POPDC1, AHNAK, HNRNPU, CHD6, TIPARP, CISD2, ABCA1, PRNP, SLC2A1, BCL9L, STAT1, CCND2, SOCS2, PRKCH, PIK3R1, SRCAP,
DUSP5, MDM4, THBS1, IER2, IRF2BP2, ATXN1, FOXO3, BIRC3, RRM2, ZEB2, EGR2, KLHL21, ERO1A, LPIN1, IVNS1ABP, MAFB, CDKN1B, FOSB, PRDM1, NR1D1, EVL, TGFBR3, CXCL10, KDM7A, HERPUD1,
HSPH1, OSER1, NDRG1, NAMPT, KLF12, HSPB1, KLF13, FOXN3, LONP1, CCN2, CFLAR, RARA, PPP1R15A, DHRS3, CADPS2, IRF1, HIF1A, ZBTB20, GADD45B, NR3C1, DUSP4, BMAL1, GTPBP4, PLK2, GATD3,
IER5, NR1D2, DNPEP, SLC38A1, BCL2, PIGU, CCNG2, DPYSL2, TGIF1, MELTF, MXD1, WEE1, KLF2, DYRK2, TFRC, MAP3K8, KLF9, CD44, PIM3, NABP1, EPRS1, CHEK2, CCND1, HOOK3, POLR2D,
TCF7L2, LEF1, IFRD1, IFIT3, JUND, ATP1B1, ZC3H12A, CDK6, NAB2, NFKBIZ, KDM5B, NFIA, B3GNT2, SOX4, ISG20, XK, MTSS1, CREBRF, MCM2, HMGA1, SERPINB8, LGALS1, DUSP10, BAZ2B, SLC7A11,
UGCG, DNMT3A, MEF2C, GBP2, TSKU, PIK3IP1, CYFIP2, GBE1, SP3, DUSP2, JAG1, AFF1, SLC2A3, IGFBP3, HSP90AA1, MEF2D, GEM, ITPR1, CAPRIN2, SLC1A5, BNIP3, JADE2, CREM, VIM, DIDO1,
PTCH1, IFIT2, CD55, NPPC, PDE4DIP, JMY, CBLB, PER2, ARID1A, BCL11B, TGFBI, ADAMTS1, ADD3, ABLIM1, GLUL, ZMYND8, PNRC1, PLEC, RUNX1, IRS1, SKIL, PKM, RHOB, CEBPD, DNAJB4,
ZNF292, NR4A3, KDM3A, MRPS12, NFAT5, RFX3, ARL4C, PTGS2, MCL1, CNTN1, PCDHB16, CBX7, DNAJB1, FADS1, AHR, HBEGF, TINAGL1, CHD2, PRKCA, IL6ST, SPRY1, ETV6, IRF2
